Organism: Aspergillus nidulans FGSC A4
Source: Gene Ontology annotations
Aspect: biological process
Evidence codes: IEA electronic annotation

Genes annotated directly (1):
- ANIA_05797 (inositol polyphosphate kinase VIP1): involved in, IEA

GO term: regulation of bipolar cell growth
Any process that modulates the frequency, rate or extent of bipolar cell growth, polarized growth from both ends of a cell.
Identifier: GO:0051516
Parent terms: is a regulation of unidimensional cell growth
Regulates: regulates bipolar cell growth
